Organism: Rattus norvegicus
Source: Gene Ontology annotations
Aspect: biological process
Evidence codes: IBA biological aspect of ancestor; IDA direct assay; IEA electronic annotation; IEP expression pattern; IMP mutant phenotype; ISO sequence orthology; ISS sequence or structural similarity

Genes annotated directly (39):
- Rplp2 (ribosomal protein lateral stalk subunit P2): involved in, IDA PMID:9242705
- Ptbp1 (polypyrimidine tract binding protein 1): involved in, IMP PMID:19273590
- Rbm3 (RNA binding motif protein 3): involved in, IDA PMID:17403028
- Cdk4 (cyclin-dependent kinase 4): involved in, IMP PMID:12163013
- Rpl5 (ribosomal protein L5): involved in, IBA; ISO
- Mettl14 (methyltransferase 14, N6-adenosine-methyltransferase non-catalytic subunit): acts upstream of, ISO
- Ctif: involved in, IEA
- Guf1 (GTP binding elongation factor GUF1): involved in, IBA; IEA
- Cpeb1 (cytoplasmic polyadenylation element binding protein 1): involved in, IMP PMID:19864575; ISO
- Ucn (urocortin): involved in, IDA PMID:11087261
- Rhoa (ras homolog family member A): involved in, IEP PMID:17562852
- Eif4g3: acts upstream of or within, ISO | involved in, ISO
- Ep300 (EP300 lysine acetyltransferase): involved in, IMP PMID:12477714
- Upf3a (UPF3A, regulator of nonsense mediated mRNA decay): involved in, IBA; IEA; ISO
- Rps3a (ribosomal protein S3a): involved in, IDA PMID:8877097
- Ddx39b (DExD-box helicase 39B): involved in, IMP PMID:20116367
- Eef2: involved in, IDA PMID:2390990; IEA; ISO
- Mtor (mechanistic target of rapamycin kinase): involved in, IMP PMID:15525761; ISO
- Ptafr (platelet-activating factor receptor): involved in, IMP PMID:8216700
- Itga2 (integrin subunit alpha 2): involved in, IMP PMID:10867645
- Ptk2b (protein tyrosine kinase 2 beta): involved in, IMP PMID:12890645
- Fmr1 (fragile X messenger ribonucleoprotein 1): involved in, ISS; IBA; ISO
- Prr16 (proline rich 16): involved in, IBA; ISO
- Mapk1 (mitogen activated protein kinase 1): involved in, IMP PMID:15027896; IEA
- Hnrnpl (heterogeneous nuclear ribonucleoprotein L): involved in, IMP PMID:19273590
- Larp4b (La ribonucleoprotein 4B): involved in, IBA; IEA; ISO
- Akap6 (A-kinase anchoring protein 6): involved in, IMP PMID:16306226
- Rplp1 (ribosomal protein lateral stalk subunit P1): involved in, IDA PMID:9242705
- Mapk3 (mitogen activated protein kinase 3): involved in, IMP PMID:15027896; IEA
- Hnrnpd (heterogeneous nuclear ribonucleoprotein D): involved in, ISS; IEA; ISO
- Eif4g2: involved in, IMP PMID:22514323
- Cyp1b1 (cytochrome P450, family 1, subfamily b, polypeptide 1): involved in, IMP PMID:20439821
- Rplp1l1 (ribosomal protein lateral stalk subunit P1 like 1): involved in, IDA PMID:9242705
- Fxr1 (FMR1 autosomal homolog 1): involved in, ISS; IBA; ISO
- Eif2b5: involved in, IDA PMID:20484009; IEA
- Mif4gd (MIF4G domain containing): involved in, IEA
- Syncrip (synaptotagmin binding, cytoplasmic RNA interacting protein): involved in, IMP PMID:17403780
- Fblim1 (filamin binding LIM protein 1): involved in, IMP PMID:19273590
- LOC100360522 (ribosomal protein P1-like): involved in, IDA PMID:9242705

Genes annotated directly: involved in, IEA; ISO (14):
Eif4a3 Krt17 Larp4 Mettl3 Mettl5 Nat10 Nsun5 Pink1 Plxnb2 Poldip3 Prkdc Thbs1 Upf3b Ythdf1

Genes annotated directly: involved in, ISO (23):
Ago2, Aurka, Bcl3, Cpeb3, Ddx3x, Eif3c, Eif3e, Eif4a1, Il6, Mir15b, Mir16-2, Ogt, Otud6b, Pabpc1l, Pcif1, Pld1, Prmt1, Pym1, Rpl26, Rps27l, Rps4x, Rps6kb1, Ythdf3

Genes annotated directly: involved in, ISS; ISO (7):
Abcf1 Cirbp Eif6 Erbb2 Niban1 Tent5b Zcchc4

Genes annotated directly: involved in, IBA (4):
Fxr2, Larp1, Ssb, Ssbl1

Genes annotated directly: acts upstream of or within, ISO (9):
Rbms3 Elavl1 Serp1 Tarbp2 Rbm4 Samd4a Barhl2 Wapl Lin28a

Further genes annotated to more specific terms (64):
Akt2, Boll, C1qbp, Cdk5rap1, Cnbp, Coa3, Csde1, Dazl, Dhx29, Dhx36, Dhx9, Dnajc3, Eif2ak4, Eif2b1, Eif2b2, Eif2b3, Eif2b4, Eif4g1, Eif5a2, Fastkd3, Habp4, Hnrnpu, Igf2bp1, Jmjd4, Khdrbs1,
LOC102555453, LOC120095270, Mettl8, Mief1, Mpv17l2, Nck1, Nck2, Nfat5, Npm1, Pabpc1, Paip1, Piwil2, Pkm, Pkp1, Ppp1r15a, Prkch, Prrc2a, Prrc2b, Rmnd1, Rpl12, Rps6kb2, Rpusd3, Rpusd4, Rxra, Secisbp2,
Sh3bgrl, Slc35a4, Slc6a6, Smyd5, Taco1, Tnf, Trub2, Uhmk1, Uqcc2, Usp16, Ybx1, Ybx3, Ythdf2, Zcchc13

GO term: positive regulation of translation
Any process that activates or increases the frequency, rate or extent of the chemical reactions and pathways resulting in the formation of proteins by the translation of mRNA or circRNA.
Identifier: GO:0045727
Synonyms: positive regulation of protein anabolism; positive regulation of protein biosynthesis; positive regulation of protein biosynthetic process; positive regulation of protein formation; positive regulation of protein synthesis; up regulation of protein biosynthetic process
Parent terms: is a regulation of translation; is a positive regulation of gene expression; is a positive regulation of protein metabolic process
Regulates: positively regulates translation
Child terms with annotated genes: positive regulation of translation in response to stress (8); positive regulation of translational elongation (7); positive regulation of translational fidelity (1); positive regulation of translational termination (2); positive regulation of translational initiation (30); positive regulation of mitochondrial translation (16); positive regulation of cytoplasmic translation (19)
